Kupffer cell:Liver
Homo sapiens, Enrichr library CellMarker Augmented 2021

Set type: marker genes of a cell type
Resource: http://biocc.hrbmu.edu.cn/CellMarker/

Genes (10):
FCGR2B, FCGR2A, CD68, VSIG4, CLEC4F, FCGR2C, ITGAM, ITGB2, CD14, CD163
